# ERCC4-ERCC1 complex

Organism: Bos taurus
Source: Gene Ontology annotations
Aspect: cellular component
Evidence codes: IBA biological aspect of ancestor; IEA electronic annotation

A heterodimeric nucleotide-excision repair complex that has endonuclease activity specific for bubble structures characteristic of certain DNA lesions. The subunits are known as XPF/ERCC4 and ERCC1 in mammals, and Rad1p and Rad10p in S. cerevisiae.

Genes annotated directly (3):
- SLX4 (SLX4 structure-specific endonuclease subunit): colocalizes with, IEA
- ERCC4 (ERCC excision repair 4, endonuclease catalytic subunit): part of, IEA
- ERCC1 (ERCC excision repair 1, endonuclease non-catalytic subunit): part of, IEA; IBA

Identifier: GO:0070522
Synonyms: Rad1-Rad10 complex; XPF-ERCC1 complex
Parent terms: is a nucleotide-excision repair complex
